# MP_DECREASED_LIVER_FUNCTION

Organism: Mus musculus
Source: MSigDB 2026.2.Mm, Mammalian Phenotype Ontology

reduced normal function of this bile-secreting exocrine gland, which is important for detoxification, for fat, carbohydrate, and protein metabolism, and for glycogen storage

Members (7):
Degs1, Ercc1, Pkd1, Relb, Fan1, Hnf1a, Selenop

Exact source: MP:0003325
